Disease: familial febrile seizures
Species: Rattus norvegicus
Database: Rat Genome Database disease ontology annotations
Description: A brain disease characterized by seizures during childhood associated with febrile episodes without any evidence of intracranial infection or defined pathologic or traumatic cause with a familial pattern of inheritance.
Identifier: DOID:0111297
Synonyms: familial febrile convulsions; FEB
Parent terms: is a Febrile Seizures
Child terms with annotated genes: familial febrile seizures 8 (1); familial febrile seizures 4 (1); familial febrile seizures 1 (2); familial febrile seizures 11 (1); familial febrile seizures 2 (1); Familial Febrile Seizures 3A (1)
Evidence codes: ISO sequence orthology

Genes annotated directly (1):
- Atp6v0c (ATPase H+ transporting V0 subunit C): ISO from ClinVar PMID:25741868

Further genes annotated to more specific terms (5):
- Adgrv1 (adhesion G protein-coupled receptor V1)
- Cpa6 (carboxypeptidase A6)
- Gabrg2 (gamma-aminobutyric acid type A receptor subunit gamma 2)
- Hcn2 (hyperpolarization activated cyclic nucleotide gated potassium and sodium channel 2)
- Scn1a (sodium voltage-gated channel alpha subunit 1)
